microRNA set: AADN04001051.1
Species: Gallus gallus
Database: miEAA, miRBase Chromosomes mature

microRNAs (2):
gga-miR-3594-3p, gga-miR-3594-5p
